Organism: Mus musculus
Source: PANTHER Pathway, Enrichment Map gene sets
Note: members projected from human orthologs

Genes (3):
- Echdc1 (enoyl Coenzyme A hydratase domain containing 1)
- Mmut (methylmalonyl-Coenzyme A mutase)
- Pccb (propionyl Coenzyme A carboxylase, beta polypeptide)

Pathway: Succinate to proprionate conversion
Identifier: P02777
